Gene set: PMC5728719-elife-28415-fig4-data1.xlsx-DEG Info HH11 Cluster2 Dn txt-Name
Species: Homo sapiens
Database: Enrichr library Rummagene signatures
Study: PMC5728719
Set type: gene sets mined from supplementary tables of open-access papers
Resource: https://rummagene.com/

Labelled down (694):
DLX3 MEOX2 PTPRZ1 INSYN1 PAWR KCNU1 GATA6 NANOS1 FREM1 HTR1F ADCYAP1R1 SOCS3 CA2 GJB6 POPDC2 GMIP CASZ1 BHLHE40 PKD1L3 GSTA1 MYL2 CPEB2 GUCY2C ZPLD1 TLX2
ADAMTSL3 FOXG1 FGF16 PDGFB CDS1 CALD1 TNFRSF8 SIGIRR FGF3 ACTG2 FXYD6 ABLIM1 PCP4 SLC12A1 CMTM8 GABRA5 HAND1 WIF1 DBNDD2 RIN3 PCDH10 LINGO3 F2RL1 SPHKAP PAPPA
KLHL6 HPSE2 DOK7 CHST1 SIM1 KLHL14 RSPH9 ABHD3 HIC1 PTPRT LRRC52 ASIC4 TTC36 ATP2B2 CDHR2 ESRP1 BATF UPB1 SYBU RAB37 ADAM19 RUSC2 GPC3 AMER2 HSD17B2
BAMBI ENDOD1 ZNF488 PPP2R2C TRHDE KLHL32 GFRA4 GDF10 SLC30A10 EPYC ODF2L HRH2 GPX3 PDZK1IP1 ARHGAP6 MFAP3L ALCAM ZIC1 RGCC GATA5 RHOV FAM81A TMEM196 SLC7A10 ZNF608
ITGA8 USP2 PCDHA11 TTLL2 TMEM45A ARHGAP25 TFPI BEST3 FXYD6P3 CHRNA3 PRICKLE1 SLC47A2 ELMOD1 SLC16A12 MYO1H ZNF536 FGF18 ANTXR1 KCNB2 RTN4RL1 ERBB4 ARHGAP8 MSLN CCDC170 PADI1
SEMA3B SYT8 DNAH5 SLC17A8 LGI1 TLR4 CPED1 PAX2 ASB2 KCTD12 TAGLN3 TSHZ2 GATA4 PDZRN4 MYH7 GRB7 MYOCD LMO2 LPAR1 SERPINI1 GAL PAMR1 CYGB SEMA4G NRG2
ROBO3 CARMIL3 ACACB CSRP3 ADPRHL1 ABI3BP DBX1 DDC UPK1B RIPPLY3 OPN3 SLC39A8 CHRNA6 DIXDC1 KLHL31 DMRT3 SEMA3C PKIA ENPP7 SDCBP2 DLK1 FGF20 WIPF3 PLEKHS1 AGXT
IGFBP7 ABCA13 ADGB CFAP161 LRRC2 KLHDC8B LINGO2 CBFA2T3 LRRC56 VGLL1 APLNR XRRA1 CHRDL1 KLF4 RBPMS2 PRR16 WNT7B GK5 SLC38A6 CHL1 MARVELD3 TENM4 LAD1 ADAMTS13 CNTFR
CPM MYF5 IL13RA2 NKX2-8 CYP17A1 SVEP1 SHISA2 DOC2B ABCA12 TRIM27 DLX1 KCNG1 IFI27 SMYD1 PLEKHH1 MYF6 KCNQ1 ADGRG2 BCL6 CDH8 ATP7B NEUROD1 MAP3K15 SLC24A2 EPAS1
DSCAML1 GGT7 NIPAL2 CPN1 NPY5R ZNF385B CYP26C1 TGM4 NME1 MAP1B UNC5A CIDEA RBM47 BPIFB3 SLC28A3 FSCN2 B4GALNT3 NRSN1 PCBD1 MMP9 TRPA1 MAB21L4 OR11A1 CARD10 KERA
MAP7D2 RETREG1 EDIL3 CPLX2 BMP2 NHLH1 SLC26A4 C7 PAK5 SRMS PITX2 WFDC1 LITAF KIF19 KRT78 MB UTS2R WFDC2 SSTR3 BOC SYT17 TMEM229B KCNA5 HPGD TLE5
FAM20A ARHGAP24 SH3TC1 TBX2 KCNS3 KAZALD1 ROS1 CTSS SP5 UGT8 GHDC SPTSSB RUNX2 ESAM EMILIN2 TFPI2 CLDN16 SPINK7 WNT5B PLAAT1 KLHL4 ABCA1 FBLN2 EOMES RFLNB
CHRNB4 LRRC32 FEV GRM5 IRX6 TSC22D3 RFX4 CCDC3 TNNI2 TCF15 ISL1 SELENOP EFCC1 GDF2 LUZP2 TCF21 TF CCBE1 EPN3 IGSF10 RGS7 LRRC3B ADRA1D VEGFD MACC1
SHISAL1 FLI1 CCN4 SRRM3 DMRT2 GUCY1A2 RBBP8NL TMOD2 GSTA3 SNTA1 ARHGAP40 SLC47A1 GSTA5 OTOP1 TNNI1 TMPRSS13 GPR160 TMEM8B KCNJ2 TBX20 SMAD6 PPP1R17 CARD11 HNF1B MOV10
ABLIM2 BMPR1B FOXO1 RGS3 PARD6A RUNX3 DLL1 CNKSR1 ENPP3 DACH1 SULT1C3 CSMD3 MAP3K8 CELSR2 APOBEC2 F7 SH2B2 SULF2 C1QTNF12 CAPN8 TGM2 NKX2-6 OTX2 RAX PCARE
ARID5B GPR156 MYT1 THSD4 CBX7 HEG1 XIRP1 TRPC6 IL20RA FOXI3 MAB21L1 HS3ST5 ALDH1A3 CDK18 TAFA1 TTC29 FES CSF1R BARX1 COL12A1 EMILIN3 FGF8 NCF4 TAT LMOD1
RASSF9 ANO1 MSC TNFSF11 IFI27L2 MYCT1 NIBAN1 RAC2 RAB3B SGMS2 ITGB5 KIAA1217 SMPX GRP SEMA5A LYPD6B KCNJ16 MMP2 PRDM8 SGPP2 PTCHD1 ESYT3 TLL2 BRICD5 JAKMIP1
NRP1 ESM1 NUAK1 ADAMTS18 SLC6A7 TAFA2 RASSF6 NTN1 AOC1 MUSK SULT1C4 CPA6 SHROOM2 MOV10L1 RUNX1T1 IRX1 PRELP PRSS23 PHLDB2 SKAP1 CRP SYNJ2 ADAMTS2 RET ADCY2
PRDM12 MYH14 C1QTNF6 SYNPO2 TFAP2C RAMP2 DSCAM SAMD11 HGFAC CXCL12 ESR2 OSR1 CLIC6 LUM LPL FGF7 TEKT5 NR5A2 DCN FGF10 MYL1 EFEMP1 HSBP1L1 MGAT4C SLC12A8
GSTA2 DBX2 AR CFAP77 DES ACTC1 NXPH2 GRIK3 ACSL5 ATF3 SLC39A12 CCNA1 APOH PKP2 SLC46A3 MASP1 OTOG TAGAP TENT5A EDN1 NPY CORO2A ADAMTS10 SYT2 SATB2
TTC39A RSAD2 KIF26A LAMA4 SOCS2 FST HS3ST1 KCNE4 SIX1 DIPK2B EYA1 HHEX GREM1 F13A1 AGTR2 TRPV3 CRYBA2 FOXL2 PLCXD1 NEUROD4 HOXA3 DLX6 CHGB SNAP91 SAMSN1
VCAM1 RASD2 EPHA5 HRH1 COLEC12 AOAH CALHM5 ALB KLHL40 OLFML2B DIO1 ATP12A UNC45B EZR KCNH7 ITM2C VIT SUSD4 RASGEF1C AREG NKX2-5 TSPAN13 MICAL2 CD200 TP63
RGS8 ACVRL1 OVOL2 CYP26A1 TGFB2 OLIG3 KCNS2 RSPO1 CA6 CYB561 LAMP5 EBF3 RERG JAG1 SH3BGRL2 POU4F3 BAIAP2L2 TMEM47 GSTT1 ASB15 GABRA2 CTNNA3 HHATL TMPRSS3 EPCAM
LDHA TC2N TOB1 GRM3 CITED4 SLITRK3 SCEL ISM1 CLMP AQP3 CD34 HLX TRIM55 FIBIN TENM3 CTBS GRIN2B AKR1C4 LCAT SUSD5 FOXC2 CSRP2 PDE11A SCN5A NBEAL2
CHRNA10 AKR1C1 WNT4 TNNT2 DOK2 WFIKKN2 MID1 PDLIM3 CPEB4 HPX COLEC11 ITGA6 SOWAHA BCL9L NPFFR2 IFI27L1 AIF1L EGFL7 SSPN RASSF7 HUNK SLC2A12 SACK1F PRLR PLA1A
SYT4 TMEM119 FLT4 HMX2 MYO5C CASR SLC6A1 CLCA2 OBSCN WNT2B BIN2 WNK2 LRRTM3 LMO7 SFRP5 SYNPO2L MYH13 MAP7 WDR17 SYTL3 DSP PLVAP TMEM163 TRAF3IP3 SNAI1
PLCD4 FAS CNMD GRHL2 PRRX2 ITGBL1 ELN UNC5B SLC22A7 AGR2 CLDN11 GASK1B STEAP4 CACNA1E MAB21L2 MAL2 NFIB IGFBP2 MECOM ZAP70 TLX1 VIPR2 DPYS SPINK5 SLC2A5
EYA2 NMNAT3 FAM110C LECT2 ARHGEF37 PRRX1 CD99L2 FA2H NR0B1 NOL4 AIRE AKR1C2 STK31 AKR1C3 PJVK IGSF1 TSPAN1 DACT1 POPDC3
